Gene list: microtubule organizing center organization (GO:0031023)
Species: Danio rerio
Database: FishEnrichr library GO Biological Process GeneRIF Predicted zscore
Set type: genes predicted for the term from their co-expression with genes already linked to it

Genes (122):
- foxj1a (forkhead box J1a)
- ccne1 (cyclin E1)
- smad5 (SMAD family member 5)
- cep72 (centrosomal protein 72)
- anln (anillin, actin binding protein)
- smyd5 (SMYD family member 5)
- ninl (ninein-like)
- plk1 (polo-like kinase 1 (Drosophila))
- aspm (assembly factor for spindle microtubules)
- tmprss4a (transmembrane serine protease 4a)
- esco2 (establishment of sister chromatid cohesion N-acetyltransferase 2)
- snai1a (snail family zinc finger 1a)
- irag2 (inositol 1,4,5-triphosphate receptor associated 2)
- daw1 (dynein assembly factor with WD repeats 1)
- nucleolin (nucleolin multifunctional protein)
- hells (helicase, lymphoid specific)
- sall4 (spalt-like transcription factor 4)
- elavl2 (ELAV like RNA binding protein 2)
- dkc1 (dyskerin pseudouridine synthase 1)
- ctnna1 (catenin alpha 1)
- ift56 (intraflagellar transport 56)
- llgl1 (LLGL scribble cell polarity complex component 1)
- ccnb2 (cyclin B2)
- ctsba (cathepsin Ba)
- ddx4 (DEAD-box helicase 4)
- gdf9 (growth differentiation factor 9)
- axin1 (axin 1)
- pard6gb (par-6 family cell polarity regulator gamma b)
- caprin2 (caprin family member 2)
- bmp15 (bone morphogenetic protein 15)
- prmt6 (protein arginine methyltransferase 6)
- kif17 (kinesin family member 17)
- top2a (DNA topoisomerase II alpha)
- ctcf (CCCTC-binding factor (zinc finger protein))
- uhrf1 (ubiquitin-like with PHD and ring finger domains 1)
- nusap1 (nucleolar and spindle associated protein 1)
- tnpo2a (transportin 2a)
- chd7 (chromodomain helicase DNA binding protein 7)
- ddx39ab (DExD-box helicase 39Ab)
- tbp (TATA box binding protein)
- jmjd6 (jumonji domain containing 6, arginine demethylase and lysine hydroxylase)
- nanog (nanog homeobox)
- unga (uracil DNA glycosylase a)
- kif11 (kinesin family member 11)
- tdgf1 (teratocarcinoma-derived growth factor 1)
- cdk2 (cyclin dependent kinase 2)
- sox19b (SRY-box transcription factor 19b)
- dnaaf4 (dynein axonemal assembly factor 4)
- hdac1 (histone deacetylase 1)
- mid1ip1l (MID1 interacting protein 1, like)
- elavl1a (ELAV like RNA binding protein 1a)
- cdc25b (cell division cycle 25B)
- smarca4a (SWI/SNF related BAF chromatin remodeling complex subunit ATPase 4a)
- ezh2 (enhancer of zeste 2 polycomb repressive complex 2 subunit)
- ift54 (intraflagellar transport 54)
- fbl (fibrillarin rRNA 2'-O-methyltransferase)
- dvl2 (dishevelled segment polarity protein 2)
- hcfc1a (host cell factor C1a)
- desi2 (desumoylating isopeptidase 2)
- micall2a (mical-like 2a)
- dmrt1 (doublesex and mab-3 related transcription factor 1)
- slc25a25a (solute carrier family 25 member 25a)
- hmmr (hyaluronan mediated motility receptor)
- cdt1 (chromatin licensing and DNA replication factor 1)
- drc4 (dynein regulatory complex subunit 4)
- cenpw (centromere protein W)
- ccnb1 (cyclin B1)
- ncapd2 (non-SMC condensin I complex, subunit D2)
- foxh1 (forkhead box H1)
- micall2b (mical-like 2b)
- epcam (epithelial cell adhesion molecule)
- sox11b (SRY-box transcription factor 11b)
- slc2a10 (solute carrier family 2 member 10)
- lmo7b (LIM domain 7b)
- cdh1 (cadherin 1, type 1, E-cadherin (epithelial))
- ror2 (receptor tyrosine kinase-like orphan receptor 2)
- ncaph (non-SMC condensin I complex, subunit H)
- chd8 (chromodomain helicase DNA binding protein 8)
- ruvbl1 (RuvB-like AAA ATPase 1)
- cnot8 (CCR4-NOT transcription complex, subunit 8)
- tjp3 (tight junction protein 3)
- tor1 (torsin family 1)
- avd (avidin)
- piwil2 (piwi-like RNA-mediated gene silencing 2)
- dtl (denticleless E3 ubiquitin protein ligase adapter)
- asz1 (ankyrin repeat, SAM and basic leucine zipper domain containing 1)
- buc (bucky ball)
- cnp (2',3'-cyclic nucleotide 3' phosphodiesterase)
- rac1a (Rac family small GTPase 1a)
- wee1 (WEE1 G2 checkpoint kinase)
- gdf3 (growth differentiation factor 3)
- sass6 (SAS-6 centriolar assembly protein)
- ippk (inositol-pentakisphosphate 2-kinase)
- cyp11a1.1 (cytochrome P450 family 11 subfamily A member 1, tandem duplicate 1)
- pou5f3 (POU domain, class 5, transcription factor 3)
- cdkl1 (cyclin dependent kinase like 1 (CDC2 related kinase))
- ajuba (ajuba LIM protein)
- rbpja (recombination signal binding protein for immunoglobulin kappa J region a)
- slc16a3b (solute carrier family 16 member 3b)
- gspt1l (G1 to S phase transition 1, like)
- mylipa (myosin regulatory light chain interacting protein a)
- ruvbl2 (RuvB-like AAA ATPase 2)
- ttk (ttk protein kinase)
- aurka (aurora kinase A)
- lnx2b (ligand of numb-protein X 2b)
- ofd1 (OFD1 centriole and centriolar satellite protein)
- ssrp1a (structure specific recognition protein 1a)
- plrg1 (pleiotropic regulator 1)
- bmb (brambleberry)
- racgap1 (Rac GTPase activating protein 1)
- snu13b (SNU13 homolog, small nuclear ribonucleoprotein b (U4/U6.U5))
- rarab (retinoic acid receptor, alpha b)
- dnmt1 (DNA methyltransferase 1)
- ca15b (carbonic anhydrase 15b)
- pip5k1aa (phosphatidylinositol-4-phosphate 5-kinase, type I, alpha, a)
- aurkb (aurora kinase B)
- cnpy1 (canopy FGF signaling regulator 1)
- pak4 (p21 protein (Cdc42/Rac)-activated kinase 4)
- sycp1 (synaptonemal complex protein 1)
- mkks (MKKS centrosomal shuttling protein)
- brca2 (BRCA2 DNA repair associated)
- ahctf1 (AT-hook containing transcription factor 1)
